KOMP2 Mouse Phenotypes 2022
Organism: Mus musculus
Source: Enrichr
Each entry lists genes associated with a phenotype.

## Absent Testes (MP:0006415)
Genes: Penk, Nhlh2, Xiap, Gja10, Kiss1r, Pgd

## Fibrosis (MPATH:181)
Genes: Ptgis, Cdh11, Mfsd1, B3galt6, Lpin2, Slc29a3

## Increased Food Intake (MP:0011939)
Genes: Sap130, Ccdc122, Lypd3, Cd300lg, Leprot, Ush1c, Bscl2

## Hypoalgesia (MP:0003043)
Genes: Oxa1l, Gria1, Mmp16, Trim2, Cp, Htr3a, Tecpr2

## Increased CD8-positive, Naive Alpha-Beta T Cell Number (MP:0013436)
Genes: Card11, Fam221a, Tmem127, Duoxa2, Sik3, Rasgrp3, Spata31f3

## Increased Memory-Marker CD4-negative NK T Cell Number (MP:0013514)
Genes: Bahd1, Arpc1b, Dph6, Gimap6, Prkab1, Bach2, Pepd

## Increased Ly6C Low Monocyte Number (MP:0013025)
Genes: Cxcr2, Tmem127, Arhgef1, Herc1, Clpp, Wac, Trappc9, Bach2

## Decreased Regulatory T Cell Number (MP:0004974)
Genes: Ncf2, Gmds, Rwdd1, Sik3, Pclaf, Bach2, Trim56

## Hydronephrosis (MPATH:635)
Genes: Cldn16, Fancd2, Slc3a1, Aqp3, Itch, Hmx2, Robo2

## Increased Cardiac Stroke Volume (MP:0011951)
Genes: Grem2, Gdf11, Pla2g2e, Hells, Mapkap1, Lep, Fam53b

## Osteopenia (MPATH:53)
Genes: Gpr39, Miga2, Dym, Pttg1, Rab39b, Prdm14, Ptp4a1

## Increased IgE Level (MP:0002497)
Genes: Kdm8, Entpd1, Aldh2, Ttll1, Srsf4, Plxnb2, Bspry

## Decreased KLRG1-positive NK Cell Number (MP:0012768)
Genes: Tmem127, Gmds, Duoxa2, Arpc1b, Cnot4, Trappc9, Sik3, Ifnar1

## Enlarged Lung (MP:0004882)
Genes: Lrrc8a, Adk, Twist2, Cldn18, Kcnab3

## Brachydactyly (MP:0002544)
Genes: Furin, Gkn2, Spry4, Mogs, Dnase1l2

## Increased KLRG1-positive NK Cell Number (MP:0012767)
Genes: Ncf2, Tmem127, Cog6, Arhgef1, Clpp, Bach2

## Neoplasm (MPATH:218)
Genes: Slc30a8, Efna1, Lsm10, Ppp5c, Setd1a, Setdb1

## Chronic Inflammation (MPATH:214)
Genes: Ptgis, Cdh11, Slc3a1, Cops7a, Itch, Lmod3, Hmx2

## Enlarged Heart Atrium (MP:0008725)
Genes: Nub1, Adm2, Cox15, Ncf1, Etv6, Folr1, Sbsn

## Decreased Plasmacytoid Dendritic Cell Number (MP:0008124)
Genes: Tmem127, Gmds, Vps13a, Pclaf, Tyk2

## Rib Fusion (MP:0000154)
Genes: Gbx1, Brinp3, Marveld3, Clock, Cst6

## Abnormal Skin Condition (MP:0001191)
Genes: Sar1b, Ogfod1, Lrig1, Twf1, Rhd, Nfkb1

## Abnormal Tooth Color (MP:0013129)
Genes: Itgb6, Chuk, Mmp20, Amelx, Meis3

## Increased KLRG1-positive CD4-positive, CD25-positive, Alpha-Beta Regulatory T Cell Number (MP:0013433)
Genes: Cog6, Arhgef1, Il27, Arpc1b, Dph6, Sik3, Bach2

## Cyanosis (MP:0001575)
Genes: Kif5a, Bclaf1, Cacna1s, Cgn, Msx1, Psen1, Rai14

## Decreased Ly6C-positive NK T Cell Number (MP:0013678)
Genes: Nub1, Arb2a, Pdgfc, Ube3c, Pepd

## Decreased Coping Response (MP:0003064)
Genes: Rrp8, Elof1, Mag, Fam161a, Jup, Adad2, Clvs1, Parp8

## Abnormal Inspiratory Capacity (MP:0002311)
Genes: Prdm8, Ap4e1, Btbd7, Dcaf8, Clock

## Increased Lumbar Vertebrae Number (MP:0004650)
Genes: Brdt, Asxl1, Efna1, Ppp5c, Dscc1, Stx8, Ezh2

## Increased Circulating Unsaturated Transferrin Level (MP:0011896)
Genes: Abcb11, Col11a2, Msh5, Cyp7a1, Bach2, Pepd

## Enlarged Pancreas (MP:0003450)
Genes: Strip2, Camk1d, Calhm2, Fblim1, Stk26

## Increased Ly6C-positive NK T Cell Number (MP:0013679)
Genes: Nub1, Arhgef1, Gmds, Sik3, Rhobtb1, Asb2

## Dystrophy (MPATH:554)
Genes: Fa2h, Setd3, Col6a3, Rab39b, Ppl, Col9a3, Msto1, Lpin2

## Scaly Skin (MP:0001192)
Genes: Tiparp, Krtap17-1, Atf6b, Vrk3, Lypd6, Mid2, Terf2ip, Smg6

## Decreased Granulocyte Number (MP:0000334)
Genes: Clk1, Eif2b5, Kdm4c, Mat2a, Rhbdd1

## Increased Lung Elastance (MP:0011044)
Genes: Abcg8, Prdm8, Krtap8-1, Ltn1, Clock

## Abnormal Clavicle Morphology (MP:0005298)
Genes: Cyp27b1, P2rx4, Lrrk1, Mapkapk2, Duoxa2, Mllt3, Runx2, Fbn2

## Cystolithiasis (MP:0011625)
Genes: Afdn, Proser2, Caskin1, Cwc22, Dennd2c, Slc3a1, Arih2, Meis3

## Abnormal Jejunum Morphology (MP:0004002)
Genes: Cadps2, Slc12a5, Tmem248, Trim71, Fdx2, E2f3, Ybx3

## Impaired Contextual Conditioning Behavior (MP:0009454)
Genes: Ubl7, Slc25a18, Pgbd5, Hmbox1, Babam1, Ubd, Nexmif

